Relations of Homo sapiens SLC10A1 in curated interaction databases, through Pathway Commons

SLC10A1 interacts with ABHD16A (IntAct/BioGRID) [PMID 32296183]; ACSL5 (IntAct/BioGRID) [PMID 32296183]; AGPAT3 (IntAct/BioGRID) [PMID 32296183]; ANKRD13A (BioGRID) [PMID 33961781]; ANTXR1 (BioGRID) [PMID 33961781]; ARL6IP6 (IntAct/BioGRID) [PMID 32296183]; ASGR1 (IntAct/BioGRID) [PMID 32296183]; ATP6V0B (IntAct/BioGRID) [PMID 32296183]; BMP10 (IntAct/BioGRID) [PMID 32296183]; C2 (IntAct/BioGRID) [PMID 32296183]; C8A (IntAct/BioGRID) [PMID 32296183]; CFHR5 (IntAct/BioGRID) [PMID 32296183]; CFTR (IntAct) [PMID 35156780]; CLDN19 (IntAct/BioGRID) [PMID 32296183]; CMTM3 (IntAct/BioGRID) [PMID 32296183]; COX20 (IntAct/BioGRID) [PMID 32296183]; CUEDC1 (BioGRID) [PMID 33961781]; CXCL9 (IntAct/BioGRID) [PMID 32296183]; CYB5R3 (IntAct/BioGRID) [PMID 32296183]; DERL1 (IntAct/BioGRID) [PMID 32296183]; DGAT2L6 (IntAct/BioGRID) [PMID 32296183]; FA2H (IntAct/BioGRID) [PMID 32296183]; FAM241B (IntAct/BioGRID) [PMID 32296183]; FAXDC2 (IntAct/BioGRID) [PMID 32296183]; FCER1G (BioGRID) [PMID 32296183].
SLC10A1 interacts with FDFT1 (IntAct/BioGRID) [PMID 32296183]; FXYD3 (IntAct/BioGRID) [PMID 32296183]; FXYD6 (IntAct/BioGRID) [PMID 32296183]; GAST (IntAct/BioGRID) [PMID 32296183]; GDE1 (IntAct/BioGRID) [PMID 32296183]; GIMAP5 (IntAct/BioGRID) [PMID 32296183]; GOSR2 (IntAct/BioGRID) [PMID 32296183]; GPR151 (IntAct/BioGRID) [PMID 32296183]; GPR152 (IntAct/BioGRID) [PMID 32296183]; HNF4A (BIND) [PMID 14988562]; IFITM2 (BioGRID) [PMID 32296183]; IFITM3 (IntAct/BioGRID) [PMID 32296183]; IFTAP (IntAct/BioGRID) [PMID 21988832]; LRP10 (IntAct/BioGRID) [PMID 32296183]; LSS (IntAct/BioGRID) [PMID 32296183]; MAL (IntAct/BioGRID) [PMID 32296183]; MALL (IntAct/BioGRID) [PMID 32296183]; MFSD6 (IntAct/BioGRID) [PMID 32296183]; MS4A1 (IntAct/BioGRID) [PMID 32296183]; MYADML2 (IntAct/BioGRID) [PMID 32296183]; NEU1 (IntAct/BioGRID) [PMID 32296183]; NINJ2 (IntAct/BioGRID) [PMID 32296183]; ORMDL1 (IntAct/BioGRID) [PMID 32296183]; ORMDL2 (IntAct/BioGRID) [PMID 32296183]; ORMDL3 (IntAct/BioGRID) [PMID 32296183].
SLC10A1 interacts with OTOP3 (IntAct/BioGRID) [PMID 32296183]; PEDS1 (BioGRID) [PMID 32296183]; PEDS1-UBE2V1 (BioGRID) [PMID 32296183]; PEX16 (IntAct/BioGRID) [PMID 32296183]; PKMYT1 (IntAct/BioGRID) [PMID 32296183]; RUSF1 (IntAct/BioGRID) [PMID 32296183]; SACM1L (IntAct/BioGRID) [PMID 32296183]; SCAMP4 (IntAct/BioGRID) [PMID 32296183]; SELENOK (IntAct/BioGRID) [PMID 32296183]; SFT2D1 (IntAct/BioGRID) [PMID 32296183]; SFT2D2 (IntAct/BioGRID) [PMID 32296183]; SFXN1 (IntAct/BioGRID) [PMID 32296183]; SLC12A7 (IntAct/BioGRID) [PMID 32296183]; SLC16A13 (IntAct/BioGRID) [PMID 32296183]; SLC25A46 (IntAct/BioGRID) [PMID 32296183]; SLC29A2 (IntAct/BioGRID) [PMID 32296183]; SLC35E4 (IntAct/BioGRID) [PMID 32296183]; SLC38A1 (IntAct/BioGRID) [PMID 32296183]; SLC38A7 (IntAct/BioGRID) [PMID 32296183]; SLC41A1 (IntAct/BioGRID) [PMID 32296183]; SLC66A2 (IntAct/BioGRID) [PMID 32296183]; SLC7A3 (IntAct/BioGRID) [PMID 32296183]; SMPD2 (IntAct/BioGRID) [PMID 32296183]; STX7 (IntAct/BioGRID) [PMID 32296183]; TAP1 (IntAct/BioGRID) [PMID 32296183].
SLC10A1 interacts with TFRC (IntAct/BioGRID) [PMID 32296183]; TMBIM1 (IntAct/BioGRID) [PMID 32296183]; TMEM119 (BioGRID) [PMID 32296183]; TMEM120B (IntAct/BioGRID) [PMID 32296183]; TMEM121 (IntAct/BioGRID) [PMID 32296183]; TMEM147 (IntAct/BioGRID) [PMID 32296183]; TMEM222 (IntAct/BioGRID) [PMID 32296183]; TMEM234 (IntAct/BioGRID) [PMID 32296183]; TMEM239 (IntAct/BioGRID) [PMID 32296183]; TMEM242 (IntAct/BioGRID) [PMID 32296183]; TMEM60 (IntAct/BioGRID) [PMID 32296183]; TMUB2 (IntAct/BioGRID) [PMID 32296183]; TOMM6 (IntAct/BioGRID) [PMID 32296183]; TRARG1 (BioGRID) [PMID 32296183]; TSPO2 (IntAct/BioGRID) [PMID 32296183]; TVP23B (IntAct/BioGRID) [PMID 32296183]; UBE2V1 (BioGRID) [PMID 32296183]; UNC50 (IntAct/BioGRID) [PMID 32296183]; VAMP3 (IntAct/BioGRID) [PMID 32296183]; VKORC1L1 (BioGRID) [PMID 33961781]; YIF1A (IntAct/BioGRID) [PMID 32296183]; YIPF4 (IntAct/BioGRID) [PMID 32296183]; YIPF6 (IntAct/BioGRID) [PMID 32296183]; ZNF276 (BioGRID) [PMID 33961781].